# AURKB (aurora kinase B)

Organism: Homo sapiens
Source: KEA3, Cheng.KSIN library
Content: kinase-substrate interactions compiled by Cheng and colleagues

Substrates (61):
DSN1, DAPK2, MYRF, RACGAP1, DES, MDM4, ZYX, HCLS1, CTTN, MBNL3, PHB2, RASSF1, PARD3, PRDM1, PSMC3, TP53, MAPRE3, H3-3A, RPA1, DIAPH2, ZBED1, ZNF606, HDAC5, CENPA, MIS18BP1,
NINL, PKNOX1, HSFX1, WWC1, PRKACA, PER1, ATM, CBL, CNOT6, OTUD7B, MYL12B, FEV, H3C1, KIF23, NOL7, KIF2C, BIRC5, NSUN2, MTA1, KNL1, MDFI, SOX10, GIT2, CDCA8, ZIC4,
INCENP, CKAP2, PPP1R13L, CAMKK1, RB1, VIM, NDC80, GFAP, MYBBP1A, XRCC1, CHEK2
